Disease: hyper IgE recurrent infection syndrome 2
Species: Rattus norvegicus
Database: Rat Genome Database disease ontology annotations
Description: A hyper IgE syndrome that has material basis in homozygous or compound heterozygous mutation in the DOCK8 gene on chromosome 9p24.
Identifier: DOID:0080594
Synonyms: autosomal recessive hyper-IgE recurrent infection syndrome 2; autosomal recessive hyper-IgE syndrome 2 with recurrent infections; COMBINED IMMUNODEFICIENCY DUE TO DOCK8 DEFICIENCY; DOCK8 DEFICIENCY; DOCK8-RELATED CONDITION; HIES2
Parent terms: is a autosomal recessive disease; is a hyper IgE syndrome
Evidence codes: ISO sequence orthology

Genes annotated directly (1):
- Dock8 (dedicator of cytokinesis 8): ISO from OMIM; ISO from ClinVar PMID:14722525; ISO PMID:21763205
